# Tef

Organism: Mus musculus
Source: miEAA, miRTarBase mature

microRNAs (6):
mmu-miR-425-5p mmu-miR-9-5p mmu-miR-149-5p mmu-miR-19b-3p mmu-miR-301b-3p mmu-miR-541-5p
